# abnormal nucleosome positioning in euchromatin

Organism: Schizosaccharomyces pombe
Source: PomBase single-locus phenotype annotations

A cellular process phenotype observed in the vegetative growth phase of the life cycle in which nucleosome positioning in regions of euchromatin is abnormal. Nucleosome positioning is the ordering of successions of nucleosomes into regular arrays so that nucleosomes are positioned at defined distances from one another.

Genes whose perturbation gives this phenotype (3):
- htb1 (histone H2B Htb1): htb1-K119R (amino_acid_mutation, Not assayed or wild type, Other) PMID:31837996
- pob3 (histone H2A-H2B chaperone, FACT complex subunit Pob3): pob3delta (deletion, Other) PMID:23032292; pob3delta (deletion, Other) PMID:31837996
- spt6 (transcription elongation factor Spt6): spt6delta (deletion, Chromatin immunoprecipitation experiment) PMID:23851719; spt6-1 (partial_amino_acid_deletion, Not assayed or wild type, Other) PMID:21844224; spt6-1 (partial_amino_acid_deletion, Not assayed or wild type, Other) PMID:24100010; 1 more

Further genes annotated to more specific terms (10):
clr3, rep2, top1, pht1, hrp3, asf1, spt16, fft3, atf1, fkh2

Identifier: FYPO:0000854
Synonyms: abnormal nucleosome positioning in euchromatin during vegetative growth; abnormal nucleosome spacing in euchromatin
Parent terms: is a abnormal nucleosome positioning
Child terms with annotated genes: decreased nucleosome occupancy in euchromatin (4); increased nucleosome occupancy at highly transcribed RNA polymerase II genes (2); increased nucleosome occupancy at MCB promoters (2); abnormal nucleosome positioning at protein-coding gene (2)
